# resistance to chemicals: increased (beta-myrcene)

Organism: Saccharomyces cerevisiae S288C
Source: Saccharomyces Genome Database phenotype annotations

Genes whose perturbation gives this phenotype (1):
- TCB3 (Tcb3p): gain of function, classical genetics PMID:25746998

Parent terms: is a resistance to chemicals: increased
